Relations of Homo sapiens TDRP in curated interaction databases, through Pathway Commons

TDRP interacts with AIFM1 (BioGRID) [PMID 34079125]; AP2B1 (BioGRID) [PMID 34079125]; MAGEA3 (BioGRID) [PMID 31267705]; SFXN1 (BioGRID) [PMID 34079125]; ZRANB1 (BioGRID) [PMID 35944360].